# anatomical structure morphogenesis

Organism: Arabidopsis thaliana
Source: Gene Ontology annotations
Aspect: biological process
Further genes annotated only to more specific terms: 981
Evidence codes: IBA biological aspect of ancestor; IEA electronic annotation; IMP mutant phenotype; TAS traceable author statement

The process in which anatomical structures are generated and organized. Morphogenesis pertains to the creation of form.

Genes annotated directly (4):
- ARF17 (auxin response factor 17): acts upstream of or within, IMP PMID:15829600
- ARP7 (actin-related protein 7): acts upstream of or within, IMP PMID:16040647 | involved in, IBA
- CLV2 (Leucine-rich repeat (LRR) family protein): acts upstream of or within, IMP PMID:9729492
- TCP20 (TEOSINTE BRANCHED 1, cycloidea, PCF (TCP)-domain family protein 20): acts upstream of or within, TAS PMID:12631321

Genes annotated directly: involved in, IEA (12):
CPL3, AT1G77460, PTL, MYB65, MYB120, CPC, CSI1, AT5G60010, ETC1, MAX2, MYB33, SYD

Identifier: GO:0009653
Synonyms: anatomical structure organization; morphogenesis
Parent terms: is a developmental process; part of anatomical structure development
Child terms with annotated genes: cell morphogenesis (397); morphogenesis of a branching structure (29); establishment of tissue polarity (4); shoot system morphogenesis (176); anatomical structure arrangement (70); establishment of anatomical structure orientation (3); embryonic morphogenesis (41); anatomical structure formation involved in morphogenesis (212); tissue morphogenesis (5); developmental growth involved in morphogenesis (364); plant epidermis morphogenesis (101); post-embryonic plant morphogenesis (226); plant organ morphogenesis (478)
